# NFATC4 (nuclear factor of activated T cells 4)

Organism: Homo sapiens
Source: ChEA3 tissue library, retina
Content: genes co-expressed with the factor in samples of this tissue

Co-expressed genes (300):
LDB1, GLI2, ARHGEF40, ATOSB, THBS3, FAM171A1, DBN1, TRIM46, CTDSP2, DZIP1, ATF6B, STK36, WDR6, RBM15B, CCDC74B, ZMIZ2, ADAMTS13, ZNF618, MDK, ADAMTS10, NRM, ZFTA, CDH24, MACROH2A2, SMO,
LL0XNC01-240C2.1, HGSNAT, EFNB3, AMOTL2, MAML1, DDAH2, RALGDS, PXDN, NT5DC2, CCNL2, MAB21L2, ZBTB12, GPAT4, DYNLL1, PYROXD2, MXRA8, DOCK1, PLEKHO1, SLC35B3, TMEM198B, APPL2, DYNLT1, KHNYN, MTMR9LP, SEPHS1,
GBA1LP, NYNRIN, APEX1, TTYH3, STK38, AMOTL1, TMEM253, PHETA1, SYNGAP1, MOSPD3, PLXNA3, PKD2, FBXL7, SMARCD3, DCHS1, CDC16, FAM89B, SAXO4, MAGED4, MST1, ME3, RELN, LZTS2, AC090958.5, BIVM,
ING4, EFEMP2, DOK4, IRS1, GNAQ, PTPRK, MARCKSL1, PLXNA1, TEAD2, ABL1, ARHGEF10L, MYD88, PLXNB1, PDGFRB, PIGG, SMARCAL1, TP53I3, TRO, ZHX2, ZMIZ1, PLEKHG5, AGER, MEST, GOLM1, FXR1,
LOXL3, CKAP4, IVD, RXRB, CDAN1, CASP3, PABPN1, EFNA4, PHLDB1, NUMA1, NR2F1, MAGED4B, LEPROT, OPN3, FBXW8, LOXL1, ABCD4, ATP6V1B1, FRMD4A, SLC75A1, PTK7, NIPSNAP3A, PBX2, NRBP2, MAN2C1,
AFAP1, CELSR2, TMEM240, RP11-949J7.8, SNRNP70, ZNF710, RING1, ZNF311, NEK9, FOXP4, ADAMTS7P1, EFNA2, ZFP36L2, OLFM5P, SLC16A2, CMTM6, CCND1, HNRNPA0, FHIP1B, CDK2AP1, CHST14, ADH5, CEL, LMNTD2, CFAP300,
ZNF697, BAMBI, SLC25A29, FAM107B, ZDHHC6, NAP1L4, PCED1A, DELE1, GLT8D1, ENC1, DXO, OBSL1, TUBB, OSBPL7, FZD2, CASP6, TCF7L1, TOX2, MYL6B, GPR161, TMEM80, MINPP1, MMP16, NAV1, RBM4,
MED20, ATXN7L2, EFNB1, TEKT2, SELENON, UBE2R2, TINF2, GLYCTK, PLPP5, CUL7, PXMP2, RNF2P1, STARD3, SUFU, EFS, MAPK15, F2R, ERBB2, CCAR2, LRP5, B4GALNT4, PLCG1, GIGYF1, RPL10A, HDAC10,
XXYLT1, AC093838.4, MN1, CLK2, TENM3, SKI, SGCB, ADCY6, EEF1G, PAGR1, CAP2, ELL2, CDCA7L, METTL17, LRRN1, NUP210P3, LDAH, NCK2, ITGA7, RBM17, AP1G2, RNF44, MARVELD1, MLN, GOPC,
NLGN2, ZDHHC16, SPATA9, TEPSIN, KRCC1, TUSC3, DENND2B, ABCC10, FOXN4, ANAPC5, GDPD3, ARF4, SIX3, MARCHF5, OSTC, SLC66A3, LIMD2, GAL3ST4, AK3, JMJD7-PLA2G4B, MAP4K4, NID2, SULT1A3, GLI1, MICAL1,
FAT4, MUS81, EDC3, DOT1L, CZIB, BCRP3, TP53, INTS3, AGPAT1, PJVK, WBP1L, SMARCD1, CXCR4, PLPPR3, GNAI2, CPXM1, ARHGEF17, ZNF503, IVNS1ABP, SEPTIN2, USP40, TENM4, WHR1, ARL4A, MAZ,
RPS20, AGPAT4, PARVA, TRPT1, RBMS1, BRME1, TMSB15B, CARHSP1, ADGRA3, QARS, SNX33, CCDC188, FADS2, SDC3, GALNT7, TMSB4X, TBC1D10C, UBTF, PEX6, SMPD4, AAAS, ZDHHC8, ANTXR1, MEN1, TMEM123
